Set: SMAD protein signal transduction
Species: Homo sapiens
Database: Harmonizome dataset GO Biological Process Annotations 2025
Description: The cascade of processes by which a signal interacts with a receptor, causing a change in the activity of a SMAD protein, and ultimately effecting a change in the functioning of the cell. (Gene Ontology, GO_0060395)
Link: http://amigo.geneontology.org/amigo/term/GO:0060395
Set type: biological process
Association: gene-biological process associations from curated gene annotations
Measurement: association by literature curation

Genes (19):
CITED1, FOS, HIPK2, JUN, MAGI2, PIAS2, RBPMS, RUNX2, SMAD1, SMAD2, SMAD3, SMAD4, SMAD5, SMAD6, SMAD7, SMAD9, WWTR1, ZMIZ1, ZMIZ2
